Organism: Mus musculus
Source: CellMarker 2.0
Tissue: Skin
Condition: Myeloma

Marker genes (2):
- Itgam (integrin alpha M): experiment (PMID 33303574)
- Ly6c1 (lymphocyte antigen 6 family member C1): experiment (PMID 33303574)

Cell type: Mononuclear myeloid-derived suppressor cell, Skin, Myeloma
Papers: Combined BRAF, MEK, and CDK4/6 Inhibition Depletes Intratumoral Immune-Potentiating Myeloid Populations in Melanoma. Cancer immunology research 2020 (PMID 33303574)
